# Complete Hearing Loss

Organism: Homo sapiens
Source: DisGeNET, all sources
Class: Finding

Score 0.3 or more (20):
- JAG1 (jagged canonical Notch ligand 1)
- AK2 (adenylate kinase 2)
- BDNF (brain derived neurotrophic factor)
- CACNA1D (calcium voltage-gated channel subunit alpha1 D)
- GJB2 (gap junction protein beta 2)
- GJB3 (gap junction protein beta 3)
- SMAD4 (SMAD family member 4)
- MITF (melanocyte inducing transcription factor)
- NR4A2 (nuclear receptor subfamily 4 group A member 2)
- PAX3 (paired box 3)
- POLD1 (DNA polymerase delta 1, catalytic subunit)
- CDC14A (cell division cycle 14A)
- OTOF (otoferlin)
- CLDN14 (claudin 14)
- PCDH15 (protocadherin related 15)
- ESPN (espin)
- SERAC1 (serine active site containing 1)
- TMTC2 (transmembrane O-mannosyltransferase targeting cadherins 2)
- SLC26A5 (solute carrier family 26 member 5)
- PJVK (pejvakin)

UMLS: C0581883
